attachment of GPI anchor to protein
Candida albicans SC5314, Gene Ontology annotations

A transamidation reaction that results in the cleavage of the polypeptide chain and the concomitant transfer of the GPI anchor to the newly formed carboxy-terminal amino acid of the anchored protein. The cleaved C-terminal contains the C-terminal GPI signal sequence of the newly synthesized polypeptide chain.

Identifier: GO:0016255
Parent terms: is a protein maturation; part of GPI anchored protein biosynthesis
Aspect: biological process
Evidence codes: IBA biological aspect of ancestor; IMP mutant phenotype

Genes annotated directly (4):
- CAALFM_C403130WA (GPI-anchor transamidase subunit): involved in, IBA
- CAALFM_C500040CA (GPI-anchor transamidase subunit): involved in, IBA
- CAALFM_C503120WA (GPI-anchor transamidase subunit): involved in, IBA
- GPI8 (GPI-anchor transamidase): acts upstream of or within, IMP PMID:32081427 | involved in, IBA
